Gene list: Sexual Arousal Disorder
Species: Homo sapiens
Database: Harmonizome dataset DisGeNET Gene-Disease Associations
Link: https://www.disgenet.org/browser/0/1/0/C0036902
Set type: disease
Association: gene-disease associations curated from genetic association studies
Measurement: genetic association by data aggregation from genome-wide association and other genetic association studies

Genes (7):
- GRIA3 (glutamate ionotropic receptor AMPA type subunit 3)
- CYP17A1 (cytochrome P450 family 17 subfamily A member 1)
- CYP2D6 (cytochrome P450 family 2 subfamily D member 6 (gene/pseudogene))
- GRIA1 (glutamate ionotropic receptor AMPA type subunit 1)
- PRL (prolactin)
- GRIK2 (glutamate ionotropic receptor kainate type subunit 2)
- ARG2 (arginase 2)
